Organism: Homo sapiens
Source: Enrichr library Rare Diseases GeneRIF Gene Lists
Set type: genes associated with a disease
Resource: https://www.ncbi.nlm.nih.gov/gene/about-generif

Genes (10):
- ABCC8 (ATP binding cassette subfamily C member 8)
- GCK (glucokinase)
- GLUD1 (glutamate dehydrogenase 1)
- HADH (hydroxyacyl-CoA dehydrogenase)
- HNF1A (HNF1 homeobox A)
- HNF4A (hepatocyte nuclear factor 4 alpha)
- INSR (insulin receptor)
- KCNJ11 (potassium inwardly rectifying channel subfamily J member 11)
- MEN1 (menin 1)
- PAX8 (paired box 8)

Gene list: Hyperinsulinemic hypoglycemia familial 3
